# microtubule cytoskeleton organization (GO:0000226)

Organism: Homo sapiens
Source: miEAA, GO Annotations indirect mature

microRNAs (1332):
hsa-miR-6501-5p, hsa-miR-6882-3p, hsa-miR-6770-5p, hsa-miR-135a-5p, hsa-miR-6731-5p, hsa-miR-518e-5p, hsa-miR-3941, hsa-miR-6733-5p, hsa-miR-519b-3p, hsa-miR-548ae-3p, hsa-miR-6843-3p, hsa-miR-892c-3p, hsa-miR-144-5p, hsa-miR-6758-5p, hsa-miR-4705, hsa-miR-582-5p, hsa-miR-16-2-3p, hsa-miR-3960, hsa-miR-1207-5p, hsa-miR-4632-5p, hsa-miR-29b-2-5p, hsa-miR-4468, hsa-miR-93-3p, hsa-miR-6752-5p, hsa-miR-758-5p,
hsa-miR-6890-3p, hsa-miR-6858-3p, hsa-miR-5584-3p, hsa-miR-548au-3p, hsa-miR-6883-5p, hsa-miR-4653-5p, hsa-miR-203a-3p, hsa-miR-148b-3p, hsa-miR-4310, hsa-miR-6832-3p, hsa-miR-503-5p, hsa-miR-2682-5p, hsa-miR-4527, hsa-miR-205-3p, hsa-miR-4795-3p, hsa-miR-4325, hsa-miR-4524b-5p, hsa-miR-1343-3p, hsa-miR-670-5p, hsa-miR-628-3p, hsa-miR-4289, hsa-let-7a-2-3p, hsa-miR-6801-5p, hsa-miR-302d-3p, hsa-miR-526a-5p,
hsa-miR-1261, hsa-miR-6792-5p, hsa-miR-588, hsa-miR-424-5p, hsa-miR-187-3p, hsa-miR-3685, hsa-miR-3620-3p, hsa-miR-875-3p, hsa-let-7e-5p, hsa-miR-1272, hsa-miR-1273h-5p, hsa-miR-541-3p, hsa-miR-510-3p, hsa-miR-4662a-5p, hsa-miR-4760-3p, hsa-miR-3135a, hsa-miR-4456, hsa-miR-4524a-5p, hsa-miR-7106-5p, hsa-miR-766-3p, hsa-miR-6821-3p, hsa-miR-548h-3p, hsa-miR-505-5p, hsa-miR-8085, hsa-miR-185-5p,
hsa-miR-6758-3p, hsa-miR-496, hsa-miR-4999-5p, hsa-miR-4674, hsa-let-7g-3p, hsa-miR-4735-3p, hsa-miR-5688, hsa-miR-651-5p, hsa-miR-1249-5p, hsa-miR-6880-5p, hsa-miR-873-5p, hsa-miR-1321, hsa-miR-6766-5p, hsa-miR-4668-5p, hsa-miR-4652-5p, hsa-miR-573, hsa-miR-200c-3p, hsa-miR-5683, hsa-miR-3170, hsa-miR-2467-5p, hsa-miR-548ap-3p, hsa-miR-519c-3p, hsa-miR-6503-5p, hsa-miR-4732-5p, hsa-miR-2276-5p,
hsa-miR-4278, hsa-miR-376a-2-5p, hsa-miR-877-3p, hsa-miR-6794-5p, hsa-miR-1827, hsa-miR-4287, hsa-miR-335-5p, hsa-miR-6809-3p, hsa-miR-4303, hsa-miR-4747-5p, hsa-miR-2053, hsa-miR-6870-3p, hsa-miR-4777-5p, hsa-miR-130a-3p, hsa-miR-363-5p, hsa-miR-5703, hsa-miR-4756-3p, hsa-miR-379-3p, hsa-miR-23b-3p, hsa-miR-7843-5p, hsa-miR-3187-5p, hsa-miR-4766-5p, hsa-miR-421, hsa-miR-190a-5p, hsa-miR-4697-3p,
hsa-miR-1266-5p, hsa-miR-30c-1-3p, hsa-miR-4784, hsa-miR-4642, hsa-miR-3157-5p, hsa-miR-7109-5p, hsa-miR-6765-3p, hsa-miR-524-5p, hsa-miR-1185-1-3p, hsa-miR-18a-3p, hsa-miR-548f-3p, hsa-miR-6771-5p, hsa-miR-512-5p, hsa-miR-599, hsa-miR-99a-3p, hsa-miR-4742-3p, hsa-miR-21-5p, hsa-miR-1270, hsa-miR-6796-3p, hsa-miR-5787, hsa-miR-3622a-3p, hsa-miR-1285-5p, hsa-miR-4804-3p, hsa-miR-3664-5p, hsa-miR-3689d,
hsa-miR-449a, hsa-miR-758-3p, hsa-miR-1295b-5p, hsa-miR-6134, hsa-miR-3180-5p, hsa-miR-4329, hsa-miR-4739, hsa-miR-4716-5p, hsa-miR-3675-3p, hsa-miR-4753-3p, hsa-miR-6515-5p, hsa-miR-5680, hsa-miR-629-5p, hsa-miR-519b-5p, hsa-miR-3154, hsa-miR-32-3p, hsa-miR-6836-5p, hsa-miR-502-5p, hsa-miR-6867-5p, hsa-miR-6127, hsa-miR-759, hsa-miR-548av-5p, hsa-miR-138-1-3p, hsa-miR-6874-3p, hsa-miR-1227-3p,
hsa-miR-1295b-3p, hsa-miR-6129, hsa-miR-6715b-5p, hsa-miR-4478, hsa-miR-6814-3p, hsa-miR-4666a-3p, hsa-miR-4463, hsa-miR-136-3p, hsa-miR-3529-3p, hsa-miR-200b-3p, hsa-miR-127-5p, hsa-miR-4434, hsa-miR-708-5p, hsa-miR-374c-3p, hsa-miR-4498, hsa-miR-208b-5p, hsa-miR-181b-5p, hsa-miR-372-3p, hsa-miR-3659, hsa-miR-548a-3p, hsa-miR-23c, hsa-miR-4500, hsa-miR-3911, hsa-miR-6796-5p, hsa-miR-1909-3p,
hsa-miR-1307-3p, hsa-miR-6816-5p, hsa-miR-548c-3p, hsa-miR-212-3p, hsa-miR-147a, hsa-miR-4533, hsa-miR-6839-3p, hsa-miR-106b-3p, hsa-miR-520a-5p, hsa-miR-100-3p, hsa-miR-4279, hsa-miR-4685-3p, hsa-miR-34b-3p, hsa-miR-4452, hsa-miR-3978, hsa-miR-6790-5p, hsa-miR-550b-2-5p, hsa-miR-3664-3p, hsa-miR-4511, hsa-miR-378g, hsa-miR-6857-5p, hsa-miR-541-5p, hsa-miR-6864-3p, hsa-miR-6837-3p, hsa-miR-7515,
hsa-miR-4255, hsa-miR-6781-3p, hsa-miR-663a, hsa-miR-505-3p, hsa-miR-4683, hsa-miR-5702, hsa-miR-887-5p, hsa-miR-3166, hsa-miR-493-3p, hsa-miR-133b, hsa-miR-6806-3p, hsa-miR-126-5p, hsa-miR-552-5p, hsa-miR-1238-3p, hsa-miR-3689a-3p, hsa-miR-4471, hsa-miR-4743-3p, hsa-miR-4429, hsa-miR-544b, hsa-miR-130b-5p, hsa-miR-2861, hsa-miR-6886-3p, hsa-miR-5694, hsa-miR-103a-3p, hsa-miR-367-5p,
hsa-let-7b-5p, hsa-miR-6891-5p, hsa-miR-3145-3p, hsa-miR-18a-5p, hsa-miR-302e, hsa-miR-6829-3p, hsa-miR-151a-3p, hsa-miR-590-3p, hsa-miR-4701-3p, hsa-miR-30e-5p, hsa-miR-6797-5p, hsa-miR-7-2-3p, hsa-miR-3150b-3p, hsa-miR-5001-3p, hsa-miR-3921, hsa-miR-99a-5p, hsa-miR-32-5p, hsa-miR-4758-5p, hsa-miR-6749-3p, hsa-miR-432-5p, hsa-miR-3677-5p, hsa-miR-300, hsa-miR-6762-3p, hsa-miR-6728-3p, hsa-miR-92a-3p,
hsa-miR-3666, hsa-miR-4436b-5p, hsa-miR-3613-3p, hsa-miR-513b-5p, hsa-miR-6833-3p, hsa-miR-4489, hsa-miR-142-5p, hsa-miR-5189-3p, hsa-miR-34c-5p, hsa-miR-4691-5p, hsa-miR-6088, hsa-miR-484, hsa-miR-1245b-5p, hsa-miR-130b-3p, hsa-miR-320a-3p, hsa-miR-380-3p, hsa-miR-4661-3p, hsa-miR-549a-3p, hsa-miR-8080, hsa-miR-6845-3p, hsa-miR-939-5p, hsa-miR-4763-3p, hsa-miR-6722-3p, hsa-miR-6795-5p, hsa-miR-4293,
hsa-miR-501-5p, hsa-miR-6757-3p, hsa-miR-4713-5p, hsa-miR-8071, hsa-miR-514a-5p, hsa-miR-2392, hsa-miR-8082, hsa-miR-548t-5p, hsa-miR-548x-5p, hsa-miR-29a-3p, hsa-miR-3119, hsa-miR-3611, hsa-miR-193a-3p, hsa-miR-6720-3p, hsa-miR-4762-3p, hsa-miR-15b-5p, hsa-miR-4654, hsa-miR-8060, hsa-miR-19a-3p, hsa-miR-7108-5p, hsa-miR-92a-2-5p, hsa-miR-6873-3p, hsa-miR-548d-3p, hsa-miR-153-5p, hsa-miR-4711-3p,
hsa-miR-4295, hsa-miR-6745, hsa-miR-4312, hsa-miR-642a-5p, hsa-miR-372-5p, hsa-miR-216b-5p, hsa-miR-6871-3p, hsa-miR-4758-3p, hsa-miR-190a-3p, hsa-miR-4793-5p, hsa-miR-3934-5p, hsa-miR-3194-5p, hsa-miR-425-3p, hsa-miR-4505, hsa-miR-362-3p, hsa-miR-7111-5p, hsa-miR-3929, hsa-miR-4793-3p, hsa-miR-30b-3p, hsa-miR-125a-5p, hsa-miR-3177-5p, hsa-miR-20b-5p, hsa-miR-1226-3p, hsa-miR-432-3p, hsa-miR-598-3p,
hsa-miR-3977, hsa-miR-4256, hsa-miR-1255b-5p, hsa-miR-3663-3p, hsa-miR-619-5p, hsa-miR-4692, hsa-miR-1253, hsa-miR-181a-5p, hsa-miR-6822-5p, hsa-miR-6072, hsa-miR-382-3p, hsa-miR-154-3p, hsa-miR-561-3p, hsa-miR-2116-3p, hsa-miR-6884-3p, hsa-miR-345-3p, hsa-miR-1297, hsa-miR-4768-5p, hsa-miR-29c-3p, hsa-miR-574-5p, hsa-miR-106a-5p, hsa-miR-4731-5p, hsa-miR-7977, hsa-miR-3678-3p, hsa-miR-1206,
hsa-miR-548g-5p, hsa-miR-7158-5p, hsa-miR-4789-3p, hsa-miR-4662b, hsa-miR-1252-3p, hsa-miR-922, hsa-miR-670-3p, hsa-miR-548e-5p, hsa-miR-511-3p, hsa-miR-28-5p, hsa-miR-6835-5p, hsa-miR-4443, hsa-miR-301a-3p, hsa-miR-4447, hsa-miR-582-3p, hsa-miR-744-3p, hsa-miR-6792-3p, hsa-miR-4251, hsa-miR-625-5p, hsa-miR-513a-3p, hsa-miR-6831-5p, hsa-miR-3139, hsa-miR-302a-3p, hsa-miR-891a-3p, hsa-miR-6079,
hsa-miR-6500-3p, hsa-miR-3913-5p, hsa-miR-548o-3p, hsa-miR-4763-5p, hsa-miR-301b-3p, hsa-miR-5698, hsa-miR-4677-3p, hsa-miR-487a-3p, hsa-miR-5189-5p, hsa-miR-548at-5p, hsa-miR-5584-5p, hsa-miR-580-5p, hsa-miR-4477b, hsa-miR-1281, hsa-miR-143-5p, hsa-miR-6787-5p, hsa-miR-584-5p, hsa-miR-552-3p, hsa-miR-519d-3p, hsa-miR-1323, hsa-miR-6780b-5p, hsa-miR-548v, hsa-miR-4485-5p, hsa-miR-520d-5p, hsa-miR-328-5p,
hsa-miR-6875-5p, hsa-miR-1276, hsa-miR-548k, hsa-miR-143-3p, hsa-miR-6735-5p, hsa-miR-7112-3p, hsa-miR-4438, hsa-miR-5089-5p, hsa-miR-4727-5p, hsa-miR-10b-5p, hsa-miR-5583-5p, hsa-miR-6807-3p, hsa-miR-124-3p, hsa-miR-191-3p, hsa-miR-3646, hsa-miR-3924, hsa-miR-186-3p, hsa-miR-4430, hsa-miR-519d-5p, hsa-miR-4652-3p, hsa-miR-302c-5p, hsa-miR-3202, hsa-miR-221-3p, hsa-miR-490-3p, hsa-miR-140-3p,
hsa-miR-4796-3p, hsa-let-7f-2-3p, hsa-miR-510-5p, hsa-miR-3617-5p, hsa-miR-4679, hsa-miR-520g-3p, hsa-miR-6132, hsa-miR-3680-3p, hsa-miR-6727-3p, hsa-miR-1262, hsa-miR-5692c, hsa-miR-9500, hsa-miR-6769a-5p, hsa-miR-5580-3p, hsa-miR-197-5p, hsa-miR-4457, hsa-miR-6869-5p, hsa-miR-3671, hsa-miR-6893-5p, hsa-miR-4481, hsa-miR-525-5p, hsa-miR-4266, hsa-miR-8065, hsa-miR-4695-5p, hsa-miR-324-5p,
hsa-miR-1236-5p, hsa-miR-6083, hsa-miR-92a-1-5p, hsa-miR-655-5p, hsa-miR-25-3p, hsa-miR-548aj-3p, hsa-miR-676-5p, hsa-miR-17-5p, hsa-miR-9-5p, hsa-miR-374b-3p, hsa-miR-6862-5p, hsa-miR-7856-5p, hsa-miR-367-3p, hsa-miR-217-5p, hsa-miR-215-5p, hsa-miR-6512-3p, hsa-miR-1910-3p, hsa-miR-6773-3p, hsa-miR-654-5p, hsa-miR-3144-3p, hsa-miR-4709-3p, hsa-miR-4531, hsa-miR-5699-3p, hsa-miR-452-3p, hsa-miR-556-3p,
hsa-miR-520c-3p, hsa-miR-4262, hsa-miR-6888-3p, hsa-miR-661, hsa-miR-8070, hsa-miR-423-3p, hsa-miR-6733-3p, hsa-miR-27b-5p, hsa-miR-410-3p, hsa-miR-30a-5p, hsa-miR-6516-3p, hsa-miR-7853-5p, hsa-miR-4269, hsa-miR-4665-5p, hsa-miR-339-5p, hsa-miR-940, hsa-miR-4688, hsa-miR-4680-3p, hsa-miR-21-3p, hsa-miR-455-5p, hsa-miR-6741-5p, hsa-miR-1180-3p, hsa-miR-6771-3p, hsa-miR-507, hsa-miR-519a-3p,
hsa-miR-493-5p, hsa-miR-1288-5p, hsa-miR-296-3p, hsa-miR-520b-3p, hsa-miR-1238-5p, hsa-miR-616-5p, hsa-miR-2467-3p, hsa-miR-197-3p, hsa-miR-7113-3p, hsa-miR-186-5p, hsa-miR-181d-5p, hsa-miR-6499-3p, hsa-miR-4670-3p, hsa-miR-3688-5p, hsa-miR-6890-5p, hsa-miR-125b-5p, hsa-miR-7845-5p, hsa-miR-548t-3p, hsa-miR-6506-5p, hsa-miR-6768-5p, hsa-miR-150-5p, hsa-miR-22-3p, hsa-miR-6130, hsa-miR-4514, hsa-miR-382-5p,
hsa-miR-4770, hsa-miR-5008-3p, hsa-miR-892c-5p, hsa-miR-6722-5p, hsa-miR-218-5p, hsa-miR-651-3p, hsa-miR-342-5p, hsa-miR-17-3p, hsa-miR-522-5p, hsa-miR-7160-5p, hsa-miR-4524a-3p, hsa-miR-376c-3p, hsa-miR-3928-5p, hsa-miR-412-3p, hsa-miR-3156-3p, hsa-miR-449b-5p, hsa-miR-7974, hsa-miR-3121-3p, hsa-miR-425-5p, hsa-miR-515-5p, hsa-miR-4786-5p, hsa-miR-8052, hsa-miR-298, hsa-miR-5002-5p, hsa-miR-6859-5p,
hsa-miR-767-3p, hsa-miR-6768-3p, hsa-miR-199b-5p, hsa-miR-548z, hsa-miR-371a-5p, hsa-miR-5697, hsa-miR-4772-3p, hsa-miR-1260b, hsa-miR-6823-5p, hsa-miR-223-5p, hsa-miR-10a-5p, hsa-miR-1296-3p, hsa-miR-6741-3p, hsa-miR-6776-3p, hsa-miR-1205, hsa-miR-3942-3p, hsa-miR-497-5p, hsa-miR-130a-5p, hsa-miR-646, hsa-miR-655-3p, hsa-miR-4723-3p, hsa-miR-181a-2-3p, hsa-miR-4453, hsa-miR-141-5p, hsa-miR-6829-5p,
hsa-miR-27a-5p, hsa-miR-3529-5p, hsa-miR-20a-5p, hsa-miR-6124, hsa-miR-6889-3p, hsa-miR-4635, hsa-miR-621, hsa-miR-6791-3p, hsa-miR-5007-5p, hsa-miR-6738-3p, hsa-miR-361-3p, hsa-miR-3122, hsa-miR-6864-5p, hsa-miR-519c-5p, hsa-miR-548s, hsa-miR-4686, hsa-miR-4311, hsa-miR-520f-3p, hsa-miR-3124-3p, hsa-miR-1244, hsa-miR-558, hsa-miR-8068, hsa-miR-4477a, hsa-miR-4482-3p, hsa-miR-373-3p,
hsa-miR-3201, hsa-miR-4699-3p, hsa-miR-4802-3p, hsa-miR-6779-5p, hsa-miR-4644, hsa-miR-876-5p, hsa-miR-7162-3p, hsa-miR-1303, hsa-miR-7852-3p, hsa-miR-7703, hsa-miR-1908-5p, hsa-miR-199a-5p, hsa-miR-6856-3p, hsa-miR-939-3p, hsa-miR-3120-5p, hsa-miR-7159-3p, hsa-miR-3167, hsa-miR-6848-3p, hsa-miR-3925-3p, hsa-miR-498-5p, hsa-miR-4725-3p, hsa-miR-6742-5p, hsa-miR-658, hsa-miR-2052, hsa-miR-4753-5p,
hsa-miR-211-5p, hsa-miR-376a-5p, hsa-miR-5690, hsa-miR-4476, hsa-miR-555, hsa-miR-518d-5p, hsa-miR-136-5p, hsa-miR-195-5p, hsa-miR-183-5p, hsa-miR-1252-5p, hsa-miR-4291, hsa-miR-4518, hsa-miR-3160-3p, hsa-miR-641, hsa-miR-3974, hsa-miR-101-3p, hsa-miR-6077, hsa-miR-520a-3p, hsa-miR-6891-3p, hsa-miR-320c, hsa-miR-4516, hsa-miR-6507-3p, hsa-miR-4762-5p, hsa-miR-6133, hsa-miR-6847-5p,
hsa-miR-377-5p, hsa-miR-125a-3p, hsa-miR-550b-3p, hsa-miR-587, hsa-miR-3187-3p, hsa-miR-5004-3p, hsa-miR-5585-3p, hsa-miR-6756-5p, hsa-miR-6799-5p, hsa-miR-4529-5p, hsa-miR-4528, hsa-miR-6732-5p, hsa-miR-500a-3p, hsa-miR-548p, hsa-miR-769-5p, hsa-miR-6074, hsa-miR-5681a, hsa-miR-6872-5p, hsa-miR-548aj-5p, hsa-miR-6783-5p, hsa-miR-660-3p, hsa-miR-1246, hsa-miR-383-3p, hsa-miR-4252, hsa-miR-3163,
hsa-miR-4495, hsa-miR-4305, hsa-miR-6876-5p, hsa-miR-4749-5p, hsa-miR-2682-3p, hsa-miR-3682-3p, hsa-miR-3180-3p, hsa-miR-466, hsa-miR-1264, hsa-miR-6884-5p, hsa-miR-3174, hsa-miR-183-3p, hsa-miR-6513-5p, hsa-miR-1229-3p, hsa-miR-3129-3p, hsa-miR-4719, hsa-miR-4436b-3p, hsa-miR-4668-3p, hsa-miR-3692-5p, hsa-miR-3620-5p, hsa-miR-4290, hsa-miR-3133, hsa-miR-423-5p, hsa-miR-6736-5p, hsa-miR-4286,
hsa-miR-1229-5p, hsa-miR-5692a, hsa-miR-122b-3p, hsa-miR-7110-5p, hsa-miR-654-3p, hsa-miR-616-3p, hsa-miR-6751-5p, hsa-miR-485-5p, hsa-miR-26b-5p, hsa-miR-23b-5p, hsa-miR-218-1-3p, hsa-miR-450b-5p, hsa-miR-1285-3p, hsa-miR-369-3p, hsa-miR-4510, hsa-miR-3161, hsa-miR-216a-5p, hsa-miR-100-5p, hsa-miR-3927-3p, hsa-miR-491-5p, hsa-miR-644a, hsa-miR-548x-3p, hsa-let-7g-5p, hsa-miR-4467, hsa-miR-1255a,
hsa-miR-6516-5p, hsa-miR-4756-5p, hsa-miR-764, hsa-miR-449c-5p, hsa-miR-885-5p, hsa-miR-548e-3p, hsa-miR-4797-5p, hsa-miR-4458, hsa-miR-4421, hsa-miR-483-5p, hsa-miR-4326, hsa-miR-6510-5p, hsa-miR-135b-5p, hsa-miR-26a-5p, hsa-miR-1277-5p, hsa-miR-548l, hsa-miR-4690-5p, hsa-miR-5586-3p, hsa-miR-34a-5p, hsa-miR-519e-5p, hsa-miR-1343-5p, hsa-miR-490-5p, hsa-miR-483-3p, hsa-miR-3151-5p, hsa-miR-6849-3p,
hsa-miR-149-5p, hsa-miR-548ay-3p, hsa-miR-4765, hsa-miR-8072, hsa-miR-4725-5p, hsa-miR-5582-3p, hsa-miR-548b-3p, hsa-miR-4282, hsa-miR-4745-5p, hsa-miR-8064, hsa-miR-6787-3p, hsa-miR-6769b-5p, hsa-miR-4769-5p, hsa-miR-302a-5p, hsa-miR-6509-3p, hsa-miR-4711-5p, hsa-miR-4540, hsa-miR-27a-3p, hsa-miR-30c-5p, hsa-miR-508-5p, hsa-miR-4428, hsa-miR-320b, hsa-miR-6894-5p, hsa-miR-6746-5p, hsa-miR-4803,
hsa-miR-5587-3p, hsa-miR-33a-5p, hsa-miR-4703-3p, hsa-miR-1283, hsa-miR-3614-5p, hsa-miR-4319, hsa-miR-30d-3p, hsa-miR-208a-3p, hsa-miR-4693-5p, hsa-miR-523-5p, hsa-miR-411-3p, hsa-miR-1179, hsa-miR-125b-2-3p, hsa-miR-7157-3p, hsa-miR-942-3p, hsa-miR-578, hsa-miR-5196-5p, hsa-miR-3616-5p, hsa-miR-218-2-3p, hsa-miR-365b-5p, hsa-miR-363-3p, hsa-miR-6879-3p, hsa-miR-211-3p, hsa-miR-6853-3p, hsa-miR-3650,
hsa-miR-6887-5p, hsa-miR-607, hsa-miR-3153, hsa-miR-3185, hsa-miR-6851-5p, hsa-miR-6793-3p, hsa-miR-4451, hsa-miR-340-5p, hsa-miR-4732-3p, hsa-miR-4537, hsa-miR-124-5p, hsa-miR-1245b-3p, hsa-miR-4320, hsa-miR-877-5p, hsa-miR-5011-5p, hsa-miR-409-3p, hsa-miR-3714, hsa-let-7c-5p, hsa-miR-527, hsa-miR-379-5p, hsa-miR-519a-5p, hsa-miR-4426, hsa-miR-144-3p, hsa-miR-7155-5p, hsa-miR-3662,
hsa-miR-937-5p, hsa-miR-1199-5p, hsa-miR-4650-3p, hsa-miR-6838-3p, hsa-miR-520e-3p, hsa-miR-105-5p, hsa-miR-1267, hsa-miR-133a-3p, hsa-miR-4766-3p, hsa-miR-551b-3p, hsa-miR-193b-3p, hsa-miR-6504-3p, hsa-miR-4708-3p, hsa-miR-301a-5p, hsa-miR-8059, hsa-miR-488-5p, hsa-miR-6805-5p, hsa-miR-548aa, hsa-miR-6754-5p, hsa-miR-4284, hsa-miR-4706, hsa-miR-139-3p, hsa-miR-99b-5p, hsa-miR-577, hsa-miR-6866-5p,
hsa-miR-16-5p, hsa-miR-215-3p, hsa-miR-548as-3p, hsa-miR-93-5p, hsa-miR-562, hsa-miR-6860, hsa-let-7c-3p, hsa-miR-329-3p, hsa-miR-6757-5p, hsa-miR-642a-3p, hsa-miR-4667-3p, hsa-miR-202-5p, hsa-miR-8055, hsa-miR-6838-5p, hsa-miR-122b-5p, hsa-miR-7106-3p, hsa-miR-4675, hsa-miR-3121-5p, hsa-miR-5590-3p, hsa-miR-4740-3p, hsa-miR-6742-3p, hsa-miR-7851-3p, hsa-miR-1275, hsa-miR-548aw, hsa-miR-375-3p,
hsa-miR-6739-5p, hsa-miR-548aq-3p, hsa-miR-202-3p, hsa-miR-452-5p, hsa-miR-7151-3p, hsa-miR-210-3p, hsa-miR-6807-5p, hsa-miR-6783-3p, hsa-miR-8077, hsa-miR-6888-5p, hsa-miR-762, hsa-miR-1470, hsa-miR-23a-5p, hsa-miR-455-3p, hsa-miR-548az-5p, hsa-miR-767-5p, hsa-miR-30b-5p, hsa-miR-627-3p, hsa-miR-26a-2-3p, hsa-miR-23a-3p, hsa-miR-24-3p, hsa-miR-1587, hsa-miR-6828-5p, hsa-miR-378a-5p, hsa-miR-2355-5p,
hsa-miR-324-3p, hsa-miR-374a-5p, hsa-miR-6721-5p, hsa-miR-1225-5p, hsa-miR-2276-3p, hsa-miR-542-3p, hsa-miR-3183, hsa-miR-583, hsa-miR-6817-3p, hsa-miR-6867-3p, hsa-miR-3910, hsa-miR-6774-5p, hsa-miR-1289, hsa-miR-4473, hsa-miR-486-3p, hsa-let-7a-5p, hsa-miR-6737-3p, hsa-miR-128-3p, hsa-miR-4492, hsa-miR-2054, hsa-miR-637, hsa-miR-518f-5p, hsa-miR-603, hsa-miR-3199, hsa-miR-371b-5p,
hsa-miR-633, hsa-miR-4714-5p, hsa-miR-4649-3p, hsa-miR-5586-5p, hsa-miR-6855-5p, hsa-miR-34b-5p, hsa-miR-513a-5p, hsa-miR-1976, hsa-miR-4422, hsa-miR-6818-5p, hsa-miR-620, hsa-miR-550a-3p, hsa-miR-4755-3p, hsa-miR-374c-5p, hsa-miR-3148, hsa-miR-7110-3p, hsa-miR-6507-5p, hsa-miR-106b-5p, hsa-miR-548f-5p, hsa-miR-520h, hsa-miR-548az-3p, hsa-miR-3150a-3p, hsa-miR-6788-5p, hsa-miR-4271, hsa-miR-181a-3p,
hsa-miR-6808-5p, hsa-miR-504-3p, hsa-miR-652-3p, hsa-miR-3652, hsa-miR-148a-5p, hsa-miR-642b-3p, hsa-miR-497-3p, hsa-miR-7849-3p, hsa-miR-338-3p, hsa-miR-29b-3p, hsa-miR-4538, hsa-miR-222-3p, hsa-miR-98-5p, hsa-miR-1915-5p, hsa-miR-659-3p, hsa-miR-3937, hsa-miR-548bb-3p, hsa-miR-2110, hsa-miR-665, hsa-miR-548j-3p, hsa-miR-3065-3p, hsa-miR-873-3p, hsa-miR-6743-5p, hsa-miR-4684-3p, hsa-miR-4684-5p,
hsa-miR-4791, hsa-miR-1294, hsa-miR-4768-3p, hsa-miR-615-3p, hsa-miR-4455, hsa-miR-4722-3p, hsa-miR-3196, hsa-miR-921, hsa-miR-4499, hsa-miR-7704, hsa-miR-4697-5p, hsa-miR-4634, hsa-miR-760, hsa-miR-6071, hsa-miR-1322, hsa-miR-4676-3p, hsa-miR-557, hsa-miR-3674, hsa-miR-27b-3p, hsa-miR-548ah-3p, hsa-miR-30d-5p, hsa-miR-301b-5p, hsa-miR-3175, hsa-miR-3126-5p, hsa-miR-5587-5p,
hsa-miR-200c-5p, hsa-miR-4666a-5p, hsa-miR-4691-3p, hsa-miR-1247-3p, hsa-miR-7-5p, hsa-miR-526b-3p, hsa-miR-3169, hsa-miR-6732-3p, hsa-miR-5093, hsa-miR-4474-5p, hsa-miR-1271-5p, hsa-miR-361-5p, hsa-miR-4656, hsa-miR-99b-3p, hsa-miR-4316, hsa-miR-639, hsa-miR-3135b, hsa-miR-6810-5p, hsa-miR-3173-3p, hsa-miR-6780a-5p, hsa-miR-4488, hsa-miR-4741, hsa-miR-1913, hsa-miR-4465, hsa-miR-4423-5p,
hsa-miR-5695, hsa-miR-8485, hsa-miR-3157-3p, hsa-miR-1293, hsa-miR-7-1-3p, hsa-miR-548am-3p, hsa-miR-612, hsa-miR-3190-3p, hsa-miR-1237-5p, hsa-miR-1304-3p, hsa-miR-3116, hsa-miR-30e-3p, hsa-miR-6747-3p, hsa-miR-4301, hsa-miR-5192, hsa-miR-30a-3p, hsa-miR-518a-5p, hsa-miR-33a-3p, hsa-miR-6511a-5p, hsa-miR-6165, hsa-miR-8084, hsa-miR-4761-3p, hsa-miR-7850-5p, hsa-miR-1301-3p, hsa-miR-4698,
hsa-miR-346, hsa-miR-4517, hsa-miR-5003-5p, hsa-miR-3675-5p, hsa-miR-450a-1-3p, hsa-miR-5001-5p, hsa-miR-6798-5p, hsa-miR-331-3p, hsa-miR-6769b-3p, hsa-miR-365a-5p, hsa-miR-92b-3p, hsa-miR-4750-3p, hsa-miR-302c-3p, hsa-miR-342-3p, hsa-miR-3672, hsa-miR-6842-5p, hsa-miR-6086, hsa-miR-4306, hsa-miR-19b-3p, hsa-miR-571, hsa-miR-3688-3p, hsa-miR-450a-2-3p, hsa-miR-4483, hsa-miR-6852-5p, hsa-miR-296-5p,
hsa-miR-196b-5p, hsa-miR-4487, hsa-miR-3908, hsa-miR-4700-3p, hsa-miR-3916, hsa-miR-4704-3p, hsa-miR-4722-5p, hsa-miR-182-5p, hsa-miR-4632-3p, hsa-miR-6854-5p, hsa-miR-6763-5p, hsa-miR-4267, hsa-miR-6751-3p, hsa-miR-4253, hsa-miR-3689b-3p, hsa-miR-373-5p, hsa-miR-135b-3p, hsa-miR-149-3p, hsa-miR-30c-2-3p, hsa-miR-365a-3p, hsa-miR-3162-3p, hsa-miR-488-3p, hsa-miR-3919, hsa-miR-6834-5p, hsa-miR-152-3p,
hsa-miR-216a-3p, hsa-miR-3165, hsa-miR-192-5p, hsa-miR-3681-3p, hsa-miR-7854-3p, hsa-miR-3123, hsa-miR-4789-5p, hsa-let-7i-5p, hsa-miR-3658, hsa-miR-6885-5p, hsa-miR-1265, hsa-miR-1250-3p, hsa-miR-6748-3p, hsa-miR-1292-3p, hsa-miR-548ac, hsa-miR-374b-5p, hsa-miR-4475, hsa-miR-377-3p, hsa-miR-6761-5p, hsa-miR-3648, hsa-miR-4446-3p, hsa-miR-4257, hsa-miR-892a, hsa-miR-6785-5p, hsa-miR-4647,
hsa-miR-193b-5p, hsa-miR-6846-5p, hsa-miR-132-3p, hsa-miR-31-5p, hsa-miR-4433a-3p, hsa-miR-155-3p, hsa-miR-6894-3p, hsa-miR-6739-3p, hsa-miR-4701-5p, hsa-miR-512-3p, hsa-miR-6832-5p, hsa-miR-3125, hsa-miR-7151-5p, hsa-miR-4795-5p, hsa-miR-5585-5p, hsa-miR-1912-3p, hsa-miR-129-5p, hsa-miR-451b, hsa-miR-4525, hsa-miR-328-3p, hsa-miR-513c-3p, hsa-miR-4442, hsa-miR-6892-3p, hsa-miR-4747-3p, hsa-miR-6848-5p,
hsa-miR-3679-3p, hsa-miR-6760-5p, hsa-miR-6892-5p, hsa-miR-107, hsa-miR-548q, hsa-let-7d-5p, hsa-miR-1537-5p, hsa-miR-411-5p, hsa-miR-6750-5p, hsa-miR-5186, hsa-miR-3192-5p, hsa-miR-5196-3p, hsa-miR-7156-3p, hsa-miR-4643, hsa-miR-195-3p, hsa-miR-370-5p, hsa-miR-4658, hsa-miR-3922-5p, hsa-miR-335-3p, hsa-miR-208b-3p, hsa-miR-4680-5p, hsa-miR-302b-3p, hsa-miR-3926, hsa-miR-630, hsa-miR-3663-5p,
hsa-miR-320e, hsa-miR-4723-5p, hsa-miR-205-5p, hsa-miR-1288-3p, hsa-miR-3194-3p, hsa-miR-875-5p, hsa-miR-520d-3p, hsa-miR-15a-5p, hsa-miR-632, hsa-miR-6856-5p, hsa-miR-6870-5p, hsa-miR-569, hsa-miR-500a-5p, hsa-miR-548at-3p, hsa-miR-4718, hsa-miR-196a-3p, hsa-miR-1825, hsa-miR-4469, hsa-miR-1185-2-3p, hsa-miR-4258, hsa-miR-3689c, hsa-miR-656-3p, hsa-miR-4534, hsa-miR-4638-5p, hsa-miR-548ar-3p,
hsa-miR-642b-5p, hsa-miR-8054, hsa-miR-548n, hsa-miR-627-5p, hsa-miR-532-3p, hsa-miR-5589-5p, hsa-miR-4302, hsa-miR-504-5p, hsa-miR-297, hsa-miR-5010-5p, hsa-miR-1305, hsa-miR-581, hsa-miR-4441, hsa-miR-1257, hsa-miR-148b-5p, hsa-miR-7150, hsa-miR-3132, hsa-miR-938, hsa-miR-1-3p, hsa-miR-155-5p, hsa-miR-122-5p, hsa-miR-4435, hsa-miR-10a-3p, hsa-miR-6895-3p, hsa-miR-551b-5p,
hsa-miR-1324, hsa-miR-6825-5p, hsa-miR-6126, hsa-miR-18b-5p, hsa-miR-3944-5p, hsa-miR-33b-5p, hsa-miR-6720-5p, hsa-miR-663b, hsa-miR-208a-5p, hsa-miR-6131, hsa-miR-1468-3p, hsa-miR-6785-3p, hsa-miR-4288, hsa-miR-744-5p, hsa-miR-6790-3p, hsa-miR-2277-3p, hsa-miR-8063, hsa-miR-196a-5p, hsa-miR-3120-3p, hsa-miR-6803-5p, hsa-miR-874-3p, hsa-miR-4781-3p, hsa-miR-3180, hsa-miR-3606-3p, hsa-miR-142-3p,
hsa-miR-935, hsa-miR-6878-5p, hsa-miR-7847-3p, hsa-miR-4720-3p, hsa-miR-7157-5p, hsa-miR-495-3p, hsa-miR-4728-5p, hsa-miR-4708-5p, hsa-miR-5692b, hsa-miR-1193, hsa-miR-204-5p, hsa-miR-4503, hsa-miR-25-5p, hsa-miR-4472, hsa-miR-520c-5p, hsa-miR-3692-3p, hsa-miR-3140-3p, hsa-miR-6073, hsa-miR-4799-5p, hsa-miR-769-3p, hsa-miR-6778-3p, hsa-miR-3622b-3p, hsa-miR-6760-3p, hsa-miR-545-3p, hsa-miR-545-5p,
hsa-miR-4328, hsa-miR-6882-5p, hsa-miR-6809-5p, hsa-miR-7108-3p, hsa-miR-429, hsa-miR-6836-3p, hsa-miR-4716-3p, hsa-miR-4530, hsa-miR-181c-5p, hsa-miR-1290, hsa-miR-640, hsa-miR-4638-3p, hsa-miR-6820-3p, hsa-miR-8081, hsa-let-7f-5p, hsa-miR-6879-5p, hsa-miR-3142, hsa-miR-5693, hsa-miR-3934-3p, hsa-miR-6814-5p, hsa-miR-3164, hsa-miR-96-5p, hsa-miR-454-3p, hsa-miR-4662a-3p, hsa-miR-4270,
hsa-miR-622, hsa-miR-381-3p, hsa-miR-4773, hsa-miR-3134, hsa-miR-567, hsa-miR-330-3p, hsa-miR-148a-3p
